Organism: Rattus norvegicus
Source: Gene Ontology annotations
Aspect: biological process
Evidence codes: ISO sequence orthology

Genes annotated directly (1):
- Srgap2 (SLIT-ROBO Rho GTPase activating protein 2): involved in, ISO

GO term: lamellipodium assembly involved in ameboidal cell migration
Formation of a lamellipodium, a thin sheetlike extension of the surface of a migrating cell that contributes to the directed self propelled movement of a cell.
Identifier: GO:0003363
Parent terms: is a lamellipodium assembly; part of ameboidal-type cell migration
